Organism: Homo sapiens
Source: Harmonizome dataset GO Biological Process Annotations 2023
Set type: biological process
Association: gene-biological process associations from curated gene annotations
Measurement: association by literature curation

Genes (17):
AOC1, ATRX, BLM, CPS1, DAXX, DDI1, DDI2, DDX11, EPG5, HSF1, NR1H4, NSMCE3, PDE12, RIOK3, RTF2, SPIDR, TIMELESS

Gene set: cellular response to nitrogen compound
Any process that results in a change in state or activity of a cell (in terms of movement, secretion, enzyme production, gene expression, etc.) as a result of a nitrogen compound stimulus. (Gene Ontology, GO_1901699)
Link: http://amigo.geneontology.org/amigo/term/GO_1901699
